MELHO
Homo sapiens, Harmonizome dataset DepMap CRISPR Gene Dependency

Melanoma cell line (Cancer Dependency Map)

Link: https://depmap.org/portal/cell_line/ACH-000450
Set type: cell line
Association: gene-cell line associations by sensitivity of cell line to gene knockdown
Measurement: relative cell proliferation

Genes (1139):
TBC1D15, CNDP1, OSBPL6, CYLC2, NPS, KCNJ11, SLITRK1, PURG, LEFTY2, CAPZA3, KANK3, HPS4, INHBA, MBLAC2, LONRF1, TRARG1, MC1R, CPB2, OR12D3, FZD6, AGXT2, NAGA, ECI1, ERF, SYCP2L,
SUMF1, FAM228A, POM121L2, DGKB, PRRG1, INO80D, APLP2, TACC2, FEM1C, FRRS1L, TSC22D1, NEK6, ARL8A, ZMYM6, FMOD, ATP5MC3, ROBO3, ANTXR1, FXYD1, NEIL1, NMB, GPC1, GLB1, MAB21L3, IL1RAPL2,
MOB2, HACD4, B4GALT5, RNF113B, REN, KIAA0513, EPHA4, MLANA, SMIM20, CADPS2, ZBTB44, GORASP2, GLYCTK, XAGE5, FBXO40, ZMYM4, ATG16L2, TOR1A, OR51B5, C5orf52, SLC4A3, VWA2, PRKAB1, OR2V2, CHN2,
CRTAP, PNPLA6, ESX1, CAVIN3, SHANK1, CLDN23, SURF1, RABGAP1, AGPAT5, FYRD1, SCML2, WFDC5, FYCO1, RNF212, STKLD1, SLC37A2, ARHGDIG, SOX6, RGL2, THSD1, WDSUB1, ATOSB, GALNT15, ASPNAT, LAMB4,
HELZ, RITA1, CDC20B, BBS12, RLN3, FOXD3, IDH3B, PMFBP1, SERPINA3, KCNH8, SFMBT2, TMTC3, SNAP25, LIPC, GNG10, SORD, UBQLN1, FBN3, OR51L1, KLF2, ACRBP, CD70, ID4, CCNJL, TMEM135,
CLDND2, TRIM31, BOD1, TMEM244, ARK2C, S100PBP, H1-1, STOML2, GYG1, MYNN, OXLD1, OR10Q1, SUN2, MTMR9, IFNGR2, HSD17B14, SOCS4, ZNF565, KLHL4, TUB, KCNK12, NOX1, PRAMEF4, CAMKMT, PASK,
ZNF283, OIT3, CAMK4, COL6A6, TAS2R14, AKAIN1, C1QTNF2, CCIN, CLPS, PDE4B, CGRRF1, C22orf23, ZNF286A, SLC26A4, LRRC70, ENKD1, DBP, SUMO3, RHOB, GTPBP2, HS3ST3B1, GPS2, ANKRD45, EMSY, CD209,
GPR101, NECTIN3, LINGO3, NCOA3, PLCL1, PLEKHF2, ROR1, GPAM, ERICH6, S1PR3, CLTA, COMMD2, LMF2, ITGB4, ZNF326, PURB, AMACR, CDC42BPA, PLEKHG7, FNIP2, NCF4, TRDN, COMMD10, SYNGR1, PCDHGB4,
PRTN3, KCNK6, PTPN3, SLC41A3, PLEKHG4, CRTC3, MCAT, ARMC8, NPPC, CHADL, TMEM134, ETFDH, CEP20, MARVELD3, PDHA1, BORCS7, GDAP1, EML1, AGPAT4, GSG1, CCDC159, UBR1, ANXA13, ADAM23, MDFI,
SERPINA10, GJA8, MATN4, MIP, FFAR2, TXN2, RIT2, SERTAD2, FBXL19, MSC, LIMK1, TFAP2A, DYRK1B, PEX5L, ADAMTSL2, MFGE8, VN1R2, CNR2, ARHGEF12, KCNH6, PRR23C, TEX22, ST8SIA6, SLC39A4, SNX9,
KRTAP10-3, BOLA1, EPS8L2, MAD1L1, SLC13A4, C6orf163, GSTP1, TMEM201, SMCO2, MYO5A, NPC2, KRT38, NUB1, MFSD1, ULK2, CXXC4, RAB21, FCRL2, GLUD1, OR6X1, KCNH2, PAIP2B, PLAAT2, USP34, PIWIL4,
SRSF4, TAF1L, TCHH, OVCA2, KLRF1, JPH3, ZMIZ2, SIRT1, TMEM186, KCNAB3, C10orf71, CACNA1B, DEFA6, MC2R, PTGES, PRAMEF1, DMPK, SATB1, ACE2, C15orf61, PRRG3, C1orf115, INAFM1, MPST, DNMT3B,
SPRN, B3GNT1, H4C2, PHF11, HLA-A, PLXDC1, HMCN1, CLPP, NLRP11, LUZP2, CLDN18, TMEM17, NPAP1, SLC39A9, ERBB4, CATSPERT, ZNF770, RGMA, UGCG, LRRN4CL, RASA2, RBFOX1, SUV39H1, CAV2, IFNLR1,
MGARP, SCRN1, TK2, SYP, ANXA11, DPP9, H3C7, DRC9, TAS2R46, ABHD16A, WFDC2, WHAMM, VCF1, SCARF1, GOLIM4, CDCA4, IDI1, METTL2A, UBTD1, FBXO15, AMDHD1, PLEKHA8, HLA-DOA, CCL3L3, TXNL1,
PIK3IP1, ACY1, SERTAD1, GPR150, ATP5IF1, QRICH2, ELANE, MTMR11, FAM222A, CRACR2B, ERAP1, RDH5, LGALS8, IQSEC3, PPP1R26, AKAP8L, PAX3, NKG7, SLC35E1, PML, SLC66A3, GPX1, ZNF114, APBA3, IRF4,
ARHGEF18, DTWD2, SPEM1, CNKSR1, CMTM3, NOD2, ADRB1, PDCD2L, KRTAP12-4, SRSF9, CA4, SYCE3, MAGEB2, PIANP, SLC25A17, MOGAT1, CCDC22, EPN2, LIAT1, MYH3, ADCY3, TPCN2, UCK2, CFP, VSTM2A,
CRYBB1, ARMH2, CCR10, COLEC11, HLA-DQB1, ADAP2, RGL1, BRD1, TAS2R1, ALKBH7, CYP3A7, CATSPER4, UNC45B, CTXN1, GPT2, SMAD9, PLEKHA4, CDH1, CACNA2D4, LARGE2, SLFN12L, TMCO4, PCDH7, TMEM260, COMMD3,
RAB34, COL6A1, ATP7B, AKAP3, DNAJC12, BRAF, ME3, CELA3B, CFAP206, DNER, LYLDT1, PTRHD1, TSTD1, MIF, C2CD4B, XCR1, SYNPR, PNKD, MAOB, SOX14, KCNK16, SELENON, ZNF628, HVCN1, METTL21C,
PHGDH, TMEM87B, WASHC5, PIK3CB, CYP3A5, BAG5, CYP2J2, TTN, SEC31B, TEX101, ATP5MJ, ATAD1, IRX1, HTRA2, LRRC46, GBX2, CLPTM1L, ATP8B4, LSAMP, FAM234A, S1PR5, HOXA11, SBSN, NPAS3, TGFB1I1,
H2AP, H4C1, SHISA9, PPFIBP2, SLC6A9, SLC39A3, SMIM10, CSNK2A1, DAGLB, CNNM3, TUT7, ATF1, DDI2, CRY1, TAFA4, SH2D3A, CCDC71, DHRS12, ARHGDIA, FBXL22, TTLL9, KRTAP3-2, OLFML2B, PLEKHA6, CLUH,
TAS1R3, POU3F3, PENK, MGAT4B, ANKRD34B, BORCS6, RINL, OR2W1, EPHX3, BLID, SWAP70, CFAP45, RNASE10, GATD1, AP1G2, MPO, NOTCH2, GSTA2, PCDH10, TDRD1, LRRFIP1, EMX1, LGR6, SCO1, MALSU1,
RAB15, KPNA6, SHPRH, RHOD, PLEKHG1, C10orf90, NPFFR1, MEGF6, MORC4, KIF20B, TOGARAM2, ARHGEF33, CLTCL1, BEND6, SLC35E3, IMPACT, ECHS1, PLA2G4B, SCAND1, DLAT, YTHDC2, SPATA20, LGALS3, NPTN, ANGPTL4,
PHF21B, RILP, SLC6A4, ST8SIA4, OR8D1, DENND2A, SOX10, SACK1E, SLC25A51, DOCK3, SLC4A9, WDR17, ROBO2, BMP1, RASGEF1B, PCDHGA8, PNPLA3, HHIPL1, SORBS1, MACROH2A1, KCNA7, CKAP2L, TBC1D25, NGEF, METTL25,
LRRC58, GAS2L3, TSPYL2, UGT1A7, CCDC33, GINM1, ZNF768, SLC25A24, KIF17, RNASE11, DNAJB1, BLOC1S2, BLOC1S1, EEF1AKMT3, DHRS13, PLXNA3, DBX2, UBR3, ETFB, TLE2, CFC1, KCNA6, CCDC17, SYT3, USP16,
PTGFRN, NOL4L, TBXT, RIOK3, TBX3, FDX1, ULBP2, DCDC2B, ATXN7L1, AMMECR1L, CEP290, GJB7, MEDAG, OSBPL7, NSUN3, ZSCAN32, IFNL1, CD3D, NR2C2, FRG2B, PLEKHD1, SELENOW, PTCRA, SPATA2, PAK6,
NOX3, MTAP, LDLR, PRMT6, YWHAQ, RTKN2, PSME3, JAK3, KRTAP19-5, RUNX2, KLHL38, IL4I1, STAP2, SESN2, MECR, ENTREP2, UNG, CASP5, SPATA9, ODAD3, FASTKD4, RGS9, FOXRED1, TMEM123, FEM1B,
BOLA3, PACSIN1, FBXO30, CLIP4, HEATR6, OR2J3, GRAMD1C, ITM2C, KLK12, MYO1G, AMTN, LMX1B, CFAP95, SLITRK3, GALE, LMCD1, APOA1, VAMP1, KCNK4, ZNF660, ARTN, MTTP, LIN7C, FBXO48, IL36A,
CCL28, ALKBH3, TNMD, ODF1, C5, TIGD4, FKBP7, SEMA7A, C17orf75, APOH, SLC25A1, C6orf62, THEM6, FAHD2A, IP6K3, IGFBP6, CPLANE2, CENPB, ZSWIM1, RAB11A, TGM2, GTPBP8, PJA2, DMRTB1, PEX11G,
WDR81, DGCR6L, CHST10, CFAP418, IFI44, SLC34A1, TTC17, NQO2, RNF149, CS, SUMO1, TYW3, CES4A, TYRO3, FAM117A, SPNS1, CBX5, ITIH6, PON2, CNPY4, PRDM8, ITGAX, H3C1, CLIC4, FBXW10,
LY6K, PIK3CD, RGCC, APBB1IP, ZNF816, FRMPD2, HEXB, HOXD11, PKN1, HOXC13, NIPA2, SELENOI, SPATA2L, KATNIP, TCEAL3, GAS2, RTL8B, LETMD1, GLT8D2, CAPN7, NMRAL1, PLEKHH1, PCDHB11, PSENEN, DYDC2,
UNC5B, SRI, ASB9, ACD, CFAP77, CGAS, FOXB2, ICAM5, ST6GALNAC1, GREB1, DDX53, C1QA, CLPB, TSC22D4, SLIRP, RIN1, SMKR1, CA11, IQCC, ANKRD42, TCERG1L, PRDX3, HOXA2, NANOS2, LATS1,
ZNF292, ARK2N, OCIAD2, MOAP1, ELL3, PET117, ATP9B, FLNC, GJA4, SETX, CTCFL, PLAU, SPACDR, DOLPP1, FAM3A, TIRAP, FSBP, KRTAP20-3, NGRN, PRRX1, ENGASE, SLC2A14, TRDMT1, CCNDBP1, ABCB6,
PLIN5, QRFPR, COQ9, SYT16, SYDE2, ZEB2, MRPL40, EIF4A2, ASAH1, EYA3, BORCS5, TRIM59, MMP20, MYADML2, NPPB, PSMC3IP, NDST3, CPA5, SCYL3, PTPRF, SCNN1G, ATP1B4, TANC1, CELA3A, INPP5F,
PCYT2, RAB40B, PGM1, SRRM5, THAP10, C8orf82, HSD11B1, CELF2, SLC2A13, IL36RN, ARID1A, NEK1, UPK2, FBXL2, RSRP1, TAF9B, IMMP2L, THAP12, CNTN1, ST18, SCMH1, RING1, EPC2, RNF207, ZNF558,
LAMB2, DVL1, KIR3DL1, CYP11B2, FKBP9, DENND2B, TMOD3, KRT72, TRPC7, CRIP3, APC2, NDUFAF4, BIRC7, OR10W1, UCHL5, DNAJB5, COQ3, KLF6, ALDH1A2, MTCH2, ZNF704, CHGA, PPM1J, NAP1L5, TSNAXIP1,
CRTAC1, KCNF1, RAPGEF2, DRC8, CDK5R2, FBXO34, UQCR11, LMTK2, MTFMT, PABPC1L, MRPL1, CDKN2A, MT1HL1, HSPA12A, NPB, CD27, CYP2A6, PLEC, FLG, NDUFS3, SLC25A28, OCLN, CYP11B1, PPBP, NDUFC1,
ICOSLG, EMC6, PYGB, ABCA5, ST7, PLCB1, TMEM202, TRHDE, OPRD1, LIN28A, CTNNA3, CNBD1, NDUFB11, RAB43, CHRNA1, PRR11, COMTD1, TEX11, XKR8, FN1, FABP3, SLC16A1, SDF2L1, B3GALT1, TEX13B,
FGB, ZNF532, BAHD1, PIGM, ACACA, CATSPERB, CHTF18, H2AC25, BCAM, SLC5A8, PFKFB2, SMIM7, MEX3A, NIM1K, WASHC3, GDF15, SCAMP5, NHERF2, NOTO, SRPK2, MTA3, BAIAP2, OSGEPL1, H2AC8, TRAP1,
PUM1, B3GLCT, MAP3K5, OR51Q1, IL33, EFCAB14, AGTR1, KRTAP9-6, CDKN2AIP, ZNF789, STK39, PIM2, PDS5A, IBA57, GRM6, RGS11, SELENOH, MRPS9, GGA1, ARHGAP6, ADNP, INVS, DENND1A, TRIM10, PPIH,
TLR1, WBP2NL, TAS2R16, ZBTB41, PPP2R2A, HSD17B13, DEFB129, CHI3L2, KAT7, GUCY2C, TMPRSS4, SPRYD3, NAA30, SLC41A1, MRPS18C, CYP8B1, NONO, RSAD1, CASQ1, H3C12, HADH, TMED8, CCDC66, DCN, MYBPHL,
TM9SF2, BEST2, COA3, ZSWIM8, ADGRA1, SPINK6, DFFB, SPRYD7, NFE2L1, CSMD2, ARHGEF39, NSMF, TEKTIP1, BTN1A1, SRD5A1, VPREB3, ENTPD5, ZSCAN2, OTOS, ATP1B3, MOSPD1, MIPEP, SLC30A7, CRABP1, MLLT3,
H3C4, CBLC, CBR3, HEXD, TIMMDC1, FAXDC2, CLK4, PIN4, TEX14, IFNA1, USP42, GSTM2, FNDC10, PPP1R13L, FUCA2, CHKA, RSPH9, ZNRF2, H2BC1, ZNF343, ZNF843, ARF3, TEX46, PTCHD4, MITF,
OR5I1, TMEM70, KIT, REG3G, SIRPB1, PLCXD2, NPC1L1, NTSR2, SPATA3, SMCO1, RCC2, TIMM17A, CHST8, FAM110B, TMEM235, DEF6, HECTD2, H1-3, RASL10A, SLC10A3, HTR3E, RMDN3, GSTA5, ZNF93, ZNF775,
TMEM212, NUDT16L1, FOXI2, GPR162, CDKL5, SEMA3F, PYCR2, SELENOO, DPM3, RARA, CYP2F1, PLEK, HEPHL1, SLC39A5, FJX1, COG7, B4GALT2, CNNM1, NIPAL1, TRIB3, NOA1, ZBTB24, TMEM230, CEP162, RFX4,
PRSS22, MARK2, CLEC7A, BHLHE22, SUCLG1, SYNJ2BP, NIBAN1, RTN4, COX11, GLIS1, SLC35E4, DUS4L, DUSP22, HDHD5, TNN, RBPJL, MYH13, ELAPOR1, UBASH3B, IFT43, SH3TC1, MTRF1L, OR4N2, PTH2, SMYD4,
CSH2, BIRC2, PNPLA1, MEIS3, GRIN1, S100A16, COMMD7, TNFSF9, LAMTOR1, TMEM141, ZNF599, SNAI2, HPSE, NGLY1
